Gene set: female somatic sex determination (GO:0019101)
Species: Drosophila melanogaster
Database: FlyEnrichr library GO Biological Process GeneRIF
Set type: genes linked to the term through PubMed papers that mention both

Genes (9):
- chinmo (Chronologically inappropriate morphogenesis)
- Doa (Darkener of apricot)
- dsx (doublesex)
- Fmo-2 (Flavin-containing monooxygenase 2)
- lncRNA:let7C (let-7 Complex)
- nito (spenito)
- Scr (Sex combs reduced)
- tra (transformer)
- tra2 (transformer 2)
